GMP kinase activity
Bos taurus, Gene Ontology annotations

Catalysis of the reaction: ATP + GMP = ADP + GDP.

Identifier: GO:0004385
Parent terms: is a nucleoside monophosphate kinase activity
Aspect: molecular function
Evidence codes: EXP inferred from experiment; IBA biological aspect of ancestor; IEA electronic annotation; IMP mutant phenotype

Genes annotated directly (1):
- GUK1 (guanylate kinase 1): enables, IMP PMID:29515371; IMP PMID:7911663; EXP PMID:8243671; IEA; 1 more
